Organism: Homo sapiens
Source: Harmonizome dataset Pathway Commons Protein-Protein Interactions
Set type: interacting protein
Association: protein-protein associations from low-throughput or high-throughput protein-protein interaction data
Measurement: association by data aggregation

Genes (76):
- SFPQ (splicing factor proline and glutamine rich)
- TUBA1A (tubulin alpha 1a)
- MET (MET proto-oncogene, receptor tyrosine kinase)
- UBE4B (ubiquitination factor E4B)
- MMP14 (matrix metallopeptidase 14)
- EGFR (epidermal growth factor receptor)
- H4C6 (H4 clustered histone 6)
- DBR1 (debranching RNA lariats 1)
- VPS13A (vacuolar protein sorting 13 homolog A)
- ITGB4 (integrin subunit beta 4)
- SGPL1 (sphingosine-1-phosphate lyase 1)
- GGCT (gamma-glutamylcyclotransferase)
- AP2M1 (adaptor related protein complex 2 subunit mu 1)
- NELL1 (neural EGFL like 1)
- HSPB1 (heat shock protein family B (small) member 1)
- ANXA1 (annexin A1)
- GSTT1 (glutathione S-transferase theta 1)
- HNRNPH1 (heterogeneous nuclear ribonucleoprotein H1)
- CTNNB1 (catenin beta 1)
- RPL17 (ribosomal protein L17)
- HSPA5 (heat shock protein family A (Hsp70) member 5)
- CTNNA2 (catenin alpha 2)
- HLA-A (major histocompatibility complex, class I, A)
- PTPRF (protein tyrosine phosphatase receptor type F)
- HSPA1L (heat shock protein family A (Hsp70) member 1 like)
- HSPA2 (heat shock protein family A (Hsp70) member 2)
- AHNAK (AHNAK nucleoprotein)
- CTNNA1 (catenin alpha 1)
- SPRR1A (small proline rich protein 1A)
- RPS26P11 (ribosomal protein S26 pseudogene 11)
- SLC7A5 (solute carrier family 7 member 5)
- CDH1 (cadherin 1)
- CTNND1 (catenin delta 1)
- ANO5 (anoctamin 5)
- BAIAP2 (BAR/IMD domain containing adaptor protein 2)
- AP2A2 (adaptor related protein complex 2 subunit alpha 2)
- DNAJB11 (DnaJ heat shock protein family (Hsp40) member B11)
- YTHDF1 (YTH N6-methyladenosine RNA binding protein F1)
- AP2A1 (adaptor related protein complex 2 subunit alpha 1)
- CANX (calnexin)
- ATF7IP (activating transcription factor 7 interacting protein)
- H2AC1 (H2A clustered histone 1)
- UBASH3B (ubiquitin associated and SH3 domain containing B)
- PTPRD (protein tyrosine phosphatase receptor type D)
- HSPA9 (heat shock protein family A (Hsp70) member 9)
- AP2S1 (adaptor related protein complex 2 subunit sigma 1)
- FBXO6 (F-box protein 6)
- ERBB2 (erb-b2 receptor tyrosine kinase 2)
- FABP5 (fatty acid binding protein 5)
- SFN (stratifin)
- SLC3A2 (solute carrier family 3 member 2)
- UBC (ubiquitin C)
- RBM25 (RNA binding motif protein 25)
- GPS1 (G protein pathway suppressor 1)
- ATP5F1A (ATP synthase F1 subunit alpha)
- COL17A1 (collagen type XVII alpha 1 chain)
- H1-10 (H1.10 linker histone)
- AP1B1 (adaptor related protein complex 1 subunit beta 1)
- AP2B1 (adaptor related protein complex 2 subunit beta 1)
- ATP2A2 (ATPase sarcoplasmic/endoplasmic reticulum Ca2+ transporting 2)
- ATP2B4 (ATPase plasma membrane Ca2+ transporting 4)
- CSTA (cystatin A)
- XRN2 (5'-3' exoribonuclease 2)
- TUFM (Tu translation elongation factor, mitochondrial)
- SHC1 (SHC adaptor protein 1)
- HSPA8 (heat shock protein family A (Hsp70) member 8)
- ARMC8 (armadillo repeat containing 8)
- SERPINB4 (serpin family B member 4)
- RPS15 (ribosomal protein S15)
- PHLDA1 (pleckstrin homology like domain family A member 1)
- RPS4X (ribosomal protein S4 X-linked)
- APOB (apolipoprotein B)
- ERRFI1 (ERBB receptor feedback inhibitor 1)
- SERAC1 (serine active site containing 1)
- GRB2 (growth factor receptor bound protein 2)
- RPS18 (ribosomal protein S18)

Gene set: SUSD1
sushi domain containing 1.  (NCBI Entrez Gene Database, 64420)
Link: http://www.ncbi.nlm.nih.gov/gene/64420
